Organism: Homo sapiens
Source: Enrichr library Rummagene kinases
Set type: gene sets mined from supplementary tables of open-access papers
Resource: https://rummagene.com/

Genes (181):
ABCA2, ABCB11, ABR, ACACA, ACVRL1, ADAMTSL4, ADCY9, AGO2, AGRN, ALPK1, ANKFY1, ANKRD11, ATXN1L, B3GALT5, BCL9L, BRPF3, BTAF1, C2CD2, CASP8AP2, CASZ1, CCDC17, CCDC93, CCDC9B, CIC, CLMN,
CMTM4, COL5A3, CSPG4, CTDSP2, CUL9, CYP2F1, CYP2F2P, DAB2IP, DIDO1, DISP2, DLG5, DNAH1, DNAJC5, DNASE1, DNMT3A, FAM53C, FASN, FSCN2, GAB2, GAB4, GCN1, GIGYF1, GNA11, GPAA1, GPM6B,
GPR17, GPRIN1, HELZ2, HERC2, HOMEZ, HTR2B, HTT, IGF1R, INKA2, JRK, KATNIP, KCNC3, KCTD20, KIF13B, KIF21B, KIFC3, KLHL36, LETM1, LIMS2, LRRK1, LSS, LUZP1, MAMDC4, MAPKBP1, MAST2,
MAT2A, MAVS, MFAP4, MFNG, MIS12, MLLT6, MLXIP, MTCL1, MTCL2, MTF1, MUC3A, MUC3B, MUC6, MYBPC1, MYH14, MYH7, MYH7B, MYOM1, MYOM3, MYRF, NACC2, NBEAL1, NF2, NR1I2, NTN1,
ODC1, OPLAH, OSBPL5, P2RY2, PCF11, PDPK1, PDPK2P, PDXK, PDZD2, PEAK1, PGPEP1, PHRF1, PIEZO1, PITPNM1, PLEC, PLEKHA7, POLE, POLR2A, PPP1R12B, PSTPIP1, PTGER4, RAB11FIP3, RAB11FIP4, RAPGEF1, RASSF6,
RDH13, RECQL5, RNF213, RXRA, SACK1G, SAMD12, SH3PXD2A, SKI, SLC22A13, SLC26A3, SMCR8, SMIM5, SPEN, SPTB, SPTBN5, SRCAP, SRF, ST3GAL1, STAB2, STAG3, STK35, SYNPO, SYT5, SYT7, SZT2,
TANC2, TEP1, TET3, TFCP2L1, TMCO4, TMEM229B, TMPRSS6, TNRC18, TOPORS, TRAF3, TRIM17, TRIM40, TRIM66, TRPV1, TTC7A, TYRO3, UBR4, UNC5B, USP54, UVSSA, ZBTB7B, ZC3H4, ZNF274, ZNF646, ZNF654,
ZNF710, ZSCAN30, ZSWIM3, ZSWIM8, ZXDC, ZZEF1

Gene list: PMC7553275-ppat.1008851.s008.xlsx-DWN HS Genes overlap-Unique To Colon MAP3K14
Study: PMC7553275
